Organism: Xenopus laevis
Source: Alliance of Genome Resources disease annotations
Evidence codes: IEA electronic annotation

Associated genes (1):
- efnb1.L (ephrin B1 L homeolog): implicated via orthology, IEA based on EFNB1 (Hsa)

Disease: craniofrontonasal syndrome
A syndrome that has material basis in mutation in the EFNB1 gene on chromosome Xq13 and is characterized in hemizygous males by hypertelorism and with greater severity in females by frontonasal dysplasia, craniofacial asymmetry, craniosynostosis, bifid nasal tip, grooved nails, wiry hair, and abnormalities of the thoracic skeleton.
Identifier: DOID:14737
Synonyms: CFND; CFNS; craniofrontonasal dysostosis; craniofrontonasal dysplasia; EFNB1-related condition
Parent terms: is a X-linked dominant disease; is a syndrome; is a Craniofacial Abnormalities
